# regulation of nervous system development (GO:0051960)

Organism: Drosophila melanogaster
Source: FlyEnrichr library GO Biological Process GeneRIF
Set type: genes linked to the term through PubMed papers that mention both

Genes (10):
- 192347
- AGO1 (Argonaute-1)
- chinmo (Chronologically inappropriate morphogenesis)
- dpp (decapentaplegic)
- Fer2 (48 related 2)
- foxo (forkhead box, sub-group O)
- hb (hunchback)
- Lk (Leucokinin)
- N (Notch)
- wg (wingless)
